Gene list: TG(20:2n6/22:0/20:3n6)
Species: Homo sapiens
Database: Harmonizome dataset HMDB Metabolites of Enzymes
Link: http://www.hmdb.ca/metabolites/HMDB53330
Set type: metabolite
Association: protein-metabolite associations by manual literature curation
Measurement: association by literature curation

Genes (34):
APOA1 APOA4 APOA5 APOB APOC3 APOE CD36 CEL CES1 CETP CPT1A CPT1B CPT2 DGAT1 DGAT2 LIPA LIPC LIPE LIPF LIPG LPL MGLL MOGAT1 MOGAT2 MOGAT3
MTTP P4HB PLB1 PNLIP PNLIPRP1 PNLIPRP2 PNPLA3 PNPLA4 SLC27A1
